positive regulation of amyloid precursor protein catabolic process
Mus musculus, Gene Ontology annotations

Any process that activates or increases the frequency, rate or extent of amyloid precursor protein catabolic process.

Identifier: GO:1902993
Synonyms: positive regulation of amyloid precursor protein breakdown; positive regulation of amyloid precursor protein catabolism; positive regulation of amyloid precursor protein degradation; positive regulation of APP catabolic process; positive regulation of APP catabolism; up regulation of amyloid precursor protein breakdown
Parent terms: is a positive regulation of protein metabolic process; is a regulation of amyloid precursor protein catabolic process
Regulates: positively regulates amyloid precursor protein catabolic process
Child terms with annotated genes: positive regulation of amyloid-beta formation (21)
Aspect: biological process
Evidence codes: IDA direct assay; IEA electronic annotation; IMP mutant phenotype; ISO sequence orthology

Genes annotated directly (7):
- Abca2 (ATP-binding cassette, sub-family A member 2): acts upstream of, ISO
- App (amyloid beta precursor protein): involved in, ISO
- Lyn (Lyn proto-oncogene, Src family tyrosine kinase): involved in, ISO
- Picalm (phosphatidylinositol binding clathrin assembly protein): involved in, IMP PMID:22539346
- Ranbp9 (RAN binding protein 9): acts upstream of, ISO
- Rock2 (Rho-associated coiled-coil containing protein kinase 2): involved in, IMP (occurs in dentate gyrus molecular layer; part of positive regulation of amyloid-beta formation; has output App; has input App; occurs in parietal cortex) PMID:24305806; ISO
- Spon1 (spondin 1, (f-spondin) extracellular matrix protein): acts upstream of or within, IDA (occurs in neuron) PMID:16227578

Genes annotated directly: involved in, IEA; ISO (4):
Efna1 Epha4 Efna3 Ager

Further genes annotated to more specific terms (16):
Gsap, Rela, Slc2a13, Tnf, Apoe, Reck, Csnk1e, Chrna7, Gsk3a, Abcg1, Ifng, Clu, Sp1, Lrrtm3, Casp3, Ifngr1
